# Ganglioside GM3 (d18:1/12:0)

Organism: Homo sapiens
Source: Harmonizome dataset HMDB Metabolites of Enzymes
Set type: metabolite
Association: protein-metabolite associations by manual literature curation
Measurement: association by literature curation

Genes (46):
B3GALT5, B3GNT5, B4GALNT1, CD1A, CD1B, CD1C, CD1D, CD1E, CPTP, GBA2, GBGT1, GLTP, GLTPD2, GM2A, GPAA1, HEXA, HEXB, LBP, NEU1, NEU2, NEU4, NPC2, PIGA, PIGB, PIGC,
PIGF, PIGG, PIGH, PIGK, PIGL, PIGM, PIGN, PIGO, PIGP, PIGQ, PIGS, PIGT, PIGU, PIGV, PIGW, PIGX, PIGY, PIGZ, PLEKHA8, PLEKHA8P1, ST3GAL5

Link: http://www.hmdb.ca/metabolites/HMDB04842
